CBC631 (AKAP13)
Homo sapiens, Harmonizome dataset NURSA Protein Complexes

Set type: protein complex
Association: protein-protein complex associations by identification of protein in complex recovered using IP-MS
Measurement: protein complex by immuno-precipitation followed by mass spectrometry

Genes (112):
ACTB, ACTC1, ACTG1, ACTG2, API5, ARHGAP1, CCT2, CCT4, CDC5L, CDSN, CLASP2, CLTC, COPS7B, CSTA, DCD, DDX17, DDX39A, DDX3Y, DDX41, DDX5, DIAPH1, DSG1, DSP, EEF1A1, EEF1A2,
EIF4A1, EIF4A2, EIF4A3, ELOA, EPRS1, EXOSC2, EXOSC4, EXOSC6, FGFR2, FHL3, FLNA, FNDC11, GTF2I, HNRNPK, HNRNPU, HRNR, HSP90AA1, HSP90AB1, HSP90B1, HSPA1B, HSPA2, HSPA5, HSPA6, HSPA8, HSPB1,
IPO5, IQGAP1, JUP, LMNA, MAD1L1, MAGEB6, MATR3, MKI67, MTREX, MYH14, MYH9, NAT10, NDRG1, NOP2, NUCLEOLIN, NUMA1, PBRM1, PCBP1, PCBP3, PHGDH, POLDIP3, POLR1E, PRPF19, RACGAP1, RBBP7,
RFC2, RFC4, RFC5, RPL10A, RPL11, RPL13, RPL17, RPLP0, RPS27A, RPS3, RPS8, RUVBL2, SF3B3, SMARCE1, SNAPC4, ST14, SYNE1, TARDBP, TBR1, THEMIS, TOP2A, TOP2B, TRIM28, TRIP13, TUBA1B,
TUBA1C, TUBA3E, TUBB, TUBB2A, TUBB3, TUBB4B, TUBB6, UBA52, UBQLN1, URGCP, VIM, ZNF12
